Organism: Danio rerio
Source: Alliance of Genome Resources disease annotations
Further genes annotated only to more specific terms: 1470
Evidence codes: IEA electronic annotation

Associated genes (54):
- ash1l (ASH1 like histone lysine methyltransferase): implicated via orthology, IEA based on ash1 (Dme)
- capza1a (capping actin protein of muscle Z-line subunit alpha 1a): implicated via orthology, IEA based on CAPZA2 (Hsa)
- capza1b (capping actin protein of muscle Z-line subunit alpha 1b): implicated via orthology, IEA based on CAPZA2 (Hsa)
- dab2ipa (DAB2 interacting protein a): implicated via orthology, IEA based on raskol (Dme)
- dab2ipb (DAB2 interacting protein b): implicated via orthology, IEA based on raskol (Dme)
- dlg1a (discs large MAGUK scaffold protein 1a): implicated via orthology, IEA based on dlg1 (Dme)
- dlg1b (discs large MAGUK scaffold protein 1b): implicated via orthology, IEA based on dlg1 (Dme)
- dlg2 (discs large MAGUK scaffold protein 2): implicated via orthology, IEA based on dlg1 (Dme)
- dlg3 (discs large MAGUK scaffold protein 3): implicated via orthology, IEA based on dlg1 (Dme)
- dlg4b (discs large MAGUK scaffold protein 4b): implicated via orthology, IEA based on dlg1 (Dme)
- ep400 (E1A binding protein p400): implicated via orthology, IEA based on dom (Dme)
- exosc4 (exosome component 4): implicated via orthology, IEA based on SKI6 (Sce)
- gabrb2a (gamma-aminobutyric acid type A receptor subunit beta2a): implicated via orthology, IEA based on Lcch3 (Dme)
- gabrb3 (gamma-aminobutyric acid type A receptor subunit beta3): implicated via orthology, IEA based on Lcch3 (Dme)
- gigyf1a (GRB10 interacting GYF protein 1a): implicated via orthology, IEA based on Gyf (Dme)
- gigyf1b (GRB10 interacting GYF protein 1b): implicated via orthology, IEA based on Gyf (Dme)
- gigyf2 (GRB10 interacting GYF protein 2): implicated via orthology, IEA based on Gyf (Dme)
- grin2aa (glutamate ionotropic receptor NMDA type subunit 2A a): implicated via orthology, IEA based on Nmdar2 (Dme)
- grin2ab (glutamate ionotropic receptor NMDA type subunit 2A b): implicated via orthology, IEA based on Nmdar2 (Dme)
- grin2ba (glutamate ionotropic receptor NMDA type subunit 2B a): implicated via orthology, IEA based on Nmdar2 (Dme)
- grin2bb (glutamate ionotropic receptor NMDA type subunit 2B b): implicated via orthology, IEA based on Nmdar2 (Dme)
- grin2ca (glutamate receptor, ionotropic, N-methyl D-aspartate 2Ca): implicated via orthology, IEA based on Nmdar2 (Dme)
- grin2cb (glutamate ionotropic receptor NMDA type subunit 2C b): implicated via orthology, IEA based on Nmdar2 (Dme)
- grin2da (glutamate ionotropic receptor NMDA type subunit 2D a): implicated via orthology, IEA based on Nmdar2 (Dme)
- naa15a (N-alpha-acetyltransferase 15, NatA auxiliary subunit a): implicated via orthology, IEA based on Naa15-16 (Dme)
- nckap1 (NCK-associated protein 1): implicated via orthology, IEA based on Hem (Dme)
- nckap1l (NCK associated protein 1 like): implicated via orthology, IEA based on Hem (Dme)
- ncor1 (nuclear receptor corepressor 1): implicated via orthology, IEA based on Smr (Dme)
- ncor2 (nuclear receptor corepressor 2): implicated via orthology, IEA based on Smr (Dme)
- ndufs7 (NADH:ubiquinone oxidoreductase core subunit S7): implicated via orthology, IEA based on NDUFS7 (Hsa)
- pard3aa (par-3 family cell polarity regulator alpha, a): implicated via orthology, IEA based on baz (Dme)
- pard3ab (par-3 family cell polarity regulator alpha, b): implicated via orthology, IEA based on baz (Dme)
- pard3ba (par-3 family cell polarity regulator beta a): implicated via orthology, IEA based on baz (Dme)
- pard3bb (par-3 family cell polarity regulator beta b): implicated via orthology, IEA based on baz (Dme)
- plxnb1a (plexin b1a): implicated via orthology, IEA based on PlexB (Dme)
- plxnb1b (plexin b1b): implicated via orthology, IEA based on PlexB (Dme)
- plxnb2a.1 (plexin b2a, tandem duplicate 1): implicated via orthology, IEA based on PlexB (Dme)
- plxnb2b (plexin b2b): implicated via orthology, IEA based on PlexB (Dme)
- plxnb3 (plexin B3): implicated via orthology, IEA based on PlexB (Dme)
- plxnd1 (plexin D1): implicated via orthology, IEA based on PlexB (Dme)
- rasal2 (RAS protein activator like 2): implicated via orthology, IEA based on raskol (Dme)
- rnf2 (ring finger protein 2): implicated via orthology, IEA based on spat-3 (Cel)
- runx3 (RUNX family transcription factor 3): implicated via orthology, IEA based on RUNX3 (Hsa)
- sin3aa (SIN3 transcription regulator family member Aa): implicated via orthology, IEA based on Sin3A (Dme)
- sin3ab (SIN3 transcription regulator family member Ab): implicated via orthology, IEA based on Sin3A (Dme)
- sin3b (SIN3 transcription regulator family member B): implicated via orthology, IEA based on Sin3A (Dme)
- srcap (Snf2-related CREBBP activator protein): implicated via orthology, IEA based on dom (Dme)
- syngap1a (synaptic Ras GTPase activating protein 1a): implicated via orthology, IEA based on raskol (Dme)
- tacr1a (tachykinin receptor 1a): implicated via orthology, IEA based on TACR1 (Hsa)
- tacr1b (tachykinin receptor 1b): implicated via orthology, IEA based on TACR1 (Hsa)
- tcf12 (transcription factor 12): implicated via orthology, IEA based on da (Dme)
- tcf3a (transcription factor 3a): implicated via orthology, IEA based on da (Dme)
- tcf3b (transcription factor 3b): implicated via orthology, IEA based on da (Dme)
- tcf4 (transcription factor 4): implicated via orthology, IEA based on da (Dme)

Disease: developmental disorder of mental health
A disease of mental health that occur during a child's developmental period between birth and age 18 resulting in retarding of the child's psychological or physical development.
Identifier: DOID:0060037
Parent terms: is a disease of mental health
Child terms with annotated genes: specific developmental disorder (1284); pervasive developmental disorder (378)
